Organism: Bos taurus
Source: Gene Ontology annotations
Aspect: biological process
Evidence codes: IEA electronic annotation

Genes annotated directly (2):
- HAND2 (heart and neural crest derivatives expressed 2): involved in, IEA
- JAG1 (jagged canonical Notch ligand 1): involved in, IEA

Further genes annotated to more specific terms (2):
- EDNRA (endothelin receptor type A)
- EDN1 (endothelin 1)

GO term: cardiac neural crest cell development involved in outflow tract morphogenesis
The process aimed at the progression of a cardiac neural crest cell over time, from initial commitment of the cell to its specific fate, to the fully functional differentiated cell that contributes to the shaping of the outflow tract.
Identifier: GO:0061309
Parent terms: is a cardiac neural crest cell development involved in heart development; part of outflow tract morphogenesis
Child terms with annotated genes: cardiac neural crest cell migration involved in outflow tract morphogenesis (2)
